Organism: Mus musculus
Source: Enrichr library MGI Mammalian Phenotype Level 4 2024
Set type: genes associated with a phenotype
Resource: http://www.informatics.jax.org/

Genes (31):
- Tmem258 (transmembrane protein 258)
- Slc26a3 (solute carrier family 26, member 3)
- Prkdc (protein kinase, DNA activated, catalytic polypeptide)
- Gnai2 (G protein subunit alpha i2)
- Tmpo (thymopoietin)
- Fgf10 (fibroblast growth factor 10)
- Guca2a (guanylate cyclase activator 2a (guanylin))
- Pycard (PYD and CARD domain containing)
- Abcb1b (ATP-binding cassette, sub-family B member 1B)
- Cftr (CF transmembrane conductance regulator)
- Ltbp4 (latent transforming growth factor beta binding protein 4)
- Lypd8 (LY6/PLAUR domain containing 8)
- Il22 (interleukin 22)
- Agr2 (anterior gradient 2)
- Igf2bp1 (insulin-like growth factor 2 mRNA binding protein 1)
- Myc (Myc proto-oncogene, bHLH transcription factor)
- Esr2 (estrogen receptor 2 (beta))
- Il17re (interleukin 17 receptor E)
- Apc (APC, WNT signaling pathway regulator)
- Hdac2 (histone deacetylase 2)
- Gpa33 (glycoprotein A33 transmembrane)
- Vdr (vitamin D (1,25-dihydroxyvitamin D3) receptor)
- Ednrb (endothelin receptor type B)
- Tlr2 (toll-like receptor 2)
- Kras (Kras proto-oncogene, GTPase)
- Nlrp6 (NLR family, pyrin domain containing 6)
- Klf5 (Kruppel-like transcription factor 5)
- Muc2 (mucin 2)
- Sav1 (salvador family WW domain containing 1)
- Misp (mitotic spindle positioning)
- Akr1b10 (aldo-keto reductase family 1, member B10)

Set: Abnormal Large Intestine Crypts Of Lieberkuhn Morphology MP:0004842
